response to ph
Homo sapiens, Harmonizome dataset GO Biological Process Annotations 2015

Any process that results in a change in state or activity of a cell or an organism (in terms of movement, secretion, enzyme production, gene expression, etc.) as a result of a pH stimulus. pH is a measure of the acidity or basicity of an aqueous solution. (Gene Ontology, GO_0009268)

Link: http://amigo.geneontology.org/amigo/term/GO:0009268
Set type: biological process

Genes (32):
ACER1 ARSA ARSB ASIC1 ASIC2 ASIC3 CA2 CHP1 CLCN7 CTSS GBA1 GJA1 GNA11 GPLD1 GPR65 GPR68 HVCN1 HYAL1 INSRR KCNJ8 KCNK18 KCNK4 LGMN NOX1 PKD1L3
PKD2L1 RAB11B RAB11FIP5 SERPINF1 SLC9A1 SRC TTPA
